Organism: Homo sapiens
Source: Human Protein Atlas

Genes (11):
CFB C3 CFHR5 THBD CFI DGKE CFHR3 CFHR1 C1GALT1C1 CFH CD46

Gene class: Hemolytic uremic syndrome
